microRNA set: Nckap5
Species: Mus musculus
Database: miEAA, miRTarBase mature

microRNAs (2):
- mmu-miR-190a-5p
- mmu-miR-340-5p
